Organism: Homo sapiens
Source: Harmonizome dataset GO Molecular Function Annotations 2025
Set type: molecular function
Association: gene-molecular function associations from curated gene annotations
Measurement: association by literature curation

Genes (29):
- ANKIB1 (ankyrin repeat and IBR domain containing 1)
- ARIH1 (ariadne RBR E3 ubiquitin protein ligase 1)
- ARIH2 (ariadne RBR E3 ubiquitin protein ligase 2)
- AUP1 (AUP1 lipid droplet regulating VLDL assembly factor)
- DCUN1D1 (defective in cullin neddylation 1 domain containing 1)
- DCUN1D2 (defective in cullin neddylation 1 domain containing 2)
- DCUN1D3 (defective in cullin neddylation 1 domain containing 3)
- DCUN1D4 (defective in cullin neddylation 1 domain containing 4)
- DCUN1D5 (defective in cullin neddylation 1 domain containing 5)
- FOXL2 (forkhead box L2)
- MARCHF6 (membrane associated ring-CH-type finger 6)
- MARCHF7 (membrane associated ring-CH-type finger 7)
- PPARA (peroxisome proliferator activated receptor alpha)
- PRKN (parkin RBR E3 ubiquitin protein ligase)
- RNF125 (ring finger protein 125)
- RNF14 (ring finger protein 14)
- RNF144A (ring finger protein 144A)
- RNF144B (ring finger protein 144B)
- RNF180 (ring finger protein 180)
- RNF19A (ring finger protein 19A, RBR E3 ubiquitin protein ligase)
- RNF19B (ring finger protein 19B)
- RNF217 (ring finger protein 217)
- SIAH1 (siah E3 ubiquitin protein ligase 1)
- SIAH2 (siah E3 ubiquitin protein ligase 2)
- SIAH3 (siah E3 ubiquitin protein ligase family member 3)
- TOLLIP (toll interacting protein)
- TRAF6 (TNF receptor associated factor 6)
- UBE3D (ubiquitin protein ligase E3D)
- ZMYM2 (zinc finger MYM-type containing 2)

Set: ubiquitin conjugating enzyme binding
Interacting selectively and non-covalently with a ubiquitin conjugating enzyme, any of the E2 proteins. (Gene Ontology, GO_0031624)
Link: http://amigo.geneontology.org/amigo/term/GO:0031624
